# autosomal recessive nonsyndromic deafness 9

Organism: Xenopus tropicalis
Source: Alliance of Genome Resources disease annotations
Evidence codes: IEA electronic annotation

An autosomal recessive nonsyndromic deafness that is characterized by prelingual onset with usually severe to profound, stable hearing loss and has material basis in mutation in the OTOF gene on chromosome 2p23.

Associated genes (1):
- otof (otoferlin): implicated via orthology, IEA based on OTOF (Hsa), Otof (Mmu)

Identifier: DOID:0110535
Synonyms: AUDITORY NEUROPATHY SPECTRUM DISORDER; autosomal recessive deafness 9; AUTOSOMAL RECESSIVE NONSYNDROMIC HEARING LOSS 9; DFNB9; NEUROSENSORY NONSYNDROMIC RECESSIVE DEAFNESS 9; NRSD9
Parent terms: is a autosomal recessive nonsyndromic deafness; is a Auditory Neuropathy
